Organism: Sus scrofa
Source: Gene Ontology annotations
Aspect: biological process
Further genes annotated only to more specific terms: 594
Evidence codes: IBA biological aspect of ancestor; IEA electronic annotation

Genes annotated directly: involved in, IEA (16):
- CD200 (CD200 molecule)
- CD22 (CD22 molecule)
- CD40 (CD40 molecule)
- CD8B (CD8 subunit beta)
- CSK (C-terminal Src kinase)
- DENND1B (DENN domain containing 1B)
- ENTPD7 (ectonucleoside triphosphate diphosphohydrolase 7)
- HCST (hematopoietic cell signal transducer)
- LAG3 (lymphocyte activating 3)
- LOC100517427
- NFKBIZ (NFKB inhibitor zeta)
- PIANP (PILR alpha associated neural protein)
- SH2D1A (SH2 domain containing 1A)
- SPPL2A (signal peptide peptidase like 2A)
- VAV1 (vav guanine nucleotide exchange factor 1)
- VSIR (V-set immunoregulatory receptor)

Genes annotated directly: involved in, IBA (9):
- INPPL1 (inositol polyphosphate phosphatase like 1)
- CARD14 (caspase recruitment domain family member 14)
- OTUD5 (OTU deubiquitinase 5)
- IL4 (interleukin 4)
- PDCD1 (programmed cell death 1)
- FGL1 (fibrinogen like 1)
- INPP5D (inositol polyphosphate-5-phosphatase D)
- CARD10 (caspase recruitment domain family member 10)
- SPN (sialophorin)

GO term: regulation of immune response
Any process that modulates the frequency, rate or extent of the immune response, the immunological reaction of an organism to an immunogenic stimulus.
Identifier: GO:0050776
Parent terms: is a regulation of immune system process; is a regulation of response to stimulus
Regulates: regulates immune response
Child terms with annotated genes: immune response-regulating signaling pathway (199); regulation of adaptive immune response (115); regulation of type 2 immune response (16); regulation of immune response to tumor cell (20); regulation of inflammatory response to antigenic stimulus (8); regulation of humoral immune response (25); regulation of eosinophil degranulation (3); regulation of neutrophil degranulation (3); regulation of memory T cell differentiation (3); regulation of innate immune response (308); regulation of T-helper cell differentiation (20); negative regulation of immune response (103); positive regulation of immune response (400); regulation of antigen receptor-mediated signaling pathway (45); regulation of Fc receptor mediated stimulatory signaling pathway (2); regulation of plasma cell differentiation (2); regulation of T cell activation via T cell receptor contact with antigen bound to MHC molecule on antigen presenting cell (3)
